Organism: Candidozyma auris
Source: Gene Ontology annotations
Aspect: biological process
Evidence codes: IEA electronic annotation

Genes annotated directly: acts upstream of or within, IEA (12):
ACT1 B9J08_001093 B9J08_001649 B9J08_001735 B9J08_002085 B9J08_003255 B9J08_003509 B9J08_005192 CJI97_000051 CJI97_002474 CJI97_004299 CJI97_005599

Further genes annotated to more specific terms (45):
- CJI97_002263
- B9J08_003814
- B9J08_004306
- CJI97_005229
- CJI97_003444
- B9J08_002224
- B9J08_003426
- B9J08_004234
- CJI97_004027
- B9J08_000704
- RTT109 (H3 histone acetyltransferase RTT109)
- B9J08_003861
- B9J08_003876
- B9J08_001346
- CJI97_004698
- B9J08_001557
- CJI97_002264
- B9J08_000855
- HSP90 (Hsp90 family chaperone HSP82)
- B9J08_002072
- CJI97_003443
- B9J08_005368
- RPB2
- B9J08_002850
- B9J08_004585
- B9J08_004647
- CJI97_005228
- B9J08_001192
- GCN5 (histone acetyltransferase GCN5)
- B9J08_001302
- B9J08_002059
- B9J08_001349
- CJI97_000038
- B9J08_004402
- CJI97_001324
- B9J08_001693
- B9J08_003368
- B9J08_003645
- B9J08_004747
- CJI97_000873
- B9J08_004401
- B9J08_005059
- B9J08_002917
- B9J08_001173
- B9J08_000752

GO term: chromatin remodeling
A dynamic process of chromatin reorganization resulting in changes to chromatin structure. These changes allow DNA metabolic processes such as transcriptional regulation, DNA recombination, DNA repair, and DNA replication.
Identifier: GO:0006338
Synonyms: chromatin modeling; chromatin modelling; chromatin remodelling
Parent terms: is a chromatin organization
Child terms with annotated genes: nucleosome organization (16); epigenetic regulation of gene expression (28); transcription elongation-coupled chromatin remodeling (3); DNA repair-dependent chromatin remodeling (1)
